# Skeletal System Morphogenesis (GO:0048705)

Organism: Homo sapiens
Source: Enrichr library GO Biological Process 2026
Set type: genes annotated to a Gene Ontology biological process
Resource: http://www.geneontology.org/

Genes (51):
- ALX1 (ALX homeobox 1)
- ANKRD11 (ankyrin repeat domain 11)
- ATG9A (autophagy related 9A)
- ATG9B (autophagy related 9B)
- COL11A1 (collagen type XI alpha 1 chain)
- COL11A2 (collagen type XI alpha 2 chain)
- COL28A1 (collagen type XXVIII alpha 1 chain)
- COL2A1 (collagen type II alpha 1 chain)
- COL3A1 (collagen type III alpha 1 chain)
- COL5A1 (collagen type V alpha 1 chain)
- COL5A3 (collagen type V alpha 3 chain)
- CYP26B1 (cytochrome P450 family 26 subfamily B member 1)
- DSCAML1 (DS cell adhesion molecule like 1)
- DYNC2I1 (dynein 2 intermediate chain 1)
- FBN2 (fibrillin 2)
- FGFR1 (fibroblast growth factor receptor 1)
- FGFR2 (fibroblast growth factor receptor 2)
- FGFR3 (fibroblast growth factor receptor 3)
- FUZ (fuzzy planar cell polarity protein)
- HHIP (hedgehog interacting protein)
- HOXA3 (homeobox A3)
- HOXA4 (homeobox A4)
- HOXA9 (homeobox A9)
- HOXB3 (homeobox B3)
- HOXB4 (homeobox B4)
- HOXB9 (homeobox B9)
- HOXC4 (homeobox C4)
- HOXC9 (homeobox C9)
- HOXD3 (homeobox D3)
- HOXD4 (homeobox D4)
- HOXD9 (homeobox D9)
- IFITM5 (interferon induced transmembrane protein 5)
- LAMA5 (laminin subunit alpha 5)
- LRP5 (LDL receptor related protein 5)
- LTF (lactotransferrin)
- MEGF8 (multiple EGF like domains 8)
- MMP13 (matrix metallopeptidase 13)
- OSR2 (odd-skipped related transciption factor 2)
- PDGFRA (platelet derived growth factor receptor alpha)
- RAB33B (RAB33B, member RAS oncogene family)
- RFLNA (refilin A)
- RFLNB (refilin B)
- SFRP4 (secreted frizzled related protein 4)
- SIX1 (SIX homeobox 1)
- SKI (SKI proto-oncogene)
- SOX11 (SRY-box transcription factor 11)
- SPEF2 (sperm flagellar and cilia associated 2)
- TBX4 (T-box transcription factor 4)
- TFAP2A (transcription factor AP-2 alpha)
- TGFBR1 (transforming growth factor beta receptor 1)
- WWOX (WW domain containing oxidoreductase)
